RNA folding
Saccharomyces cerevisiae S288C, Gene Ontology annotations

The process of assisting in the covalent and noncovalent assembly of single or multimeric RNAs into the correct tertiary structure.

Identifier: GO:0034337
Parent terms: is a cellular process
Aspect: biological process
Evidence codes: IDA direct assay; IEA electronic annotation; IMP mutant phenotype

Genes annotated directly (2):
- CUS2 (U2 snRNP complex subunit CUS2): involved in, IDA (has input LSR1) PMID:26631165; IMP (has input LSR1) PMID:26631165
- MSS116 (ATP-dependent RNA helicase): involved in, IMP PMID:21045551

Genes annotated directly: involved in, IEA (4):
- SNR190 (ncRNA)
- IMP3 (snoRNA-binding rRNA-processing protein IMP3)
- LOC1 (Loc1p)
- IMP4 (snoRNA-binding rRNA-processing protein IMP4)
